cerebellar atrophy with seizures and variable developmental delay
Rattus norvegicus, Rat Genome Database disease ontology annotations

An autosomal recessive intellectual developmental disorder characterized by cerebellar ataxia associated with atrophy of the cerebellar vermis on brain imaging, seizures, and variable developmental delay that has material basis in homozygous or compound heterozygous mutation in the CACNA2D2 gene on chromosome 3p21.

Identifier: DOID:0070741
Synonyms: CACNA2D2-related disorder; CASVDD
Parent terms: is a autosomal recessive intellectual developmental disorder; is a epilepsy; is a Developmental Disabilities; is a primary cerebellar degeneration
Evidence codes: ISO sequence orthology

Genes annotated directly (2):
- Heatr5b (HEAT repeat containing 5B): ISO from ClinVar
- Cacna2d2 (calcium voltage-gated channel auxiliary subunit alpha2delta 2): ISO from OMIM; ISO from ClinVar PMID:17576681
